# WAY-310540

Organism: Homo sapiens
Source: Probes & Drugs

Targets (4):
- ALDH1A1 (aldehyde dehydrogenase 1 family member A1): biochemical pActivity 4.4
- FTL (ferritin light chain): biochemical pActivity 4.45
- AMPC: biochemical pActivity 5.85
- TGR: biochemical pActivity 4.7
